# mannosyl-oligosaccharide 1,2-alpha-mannosidase activity

Organism: Gallus gallus
Source: Gene Ontology annotations
Aspect: molecular function
Evidence codes: IBA biological aspect of ancestor; IEA electronic annotation; IMP mutant phenotype

Catalysis of the hydrolysis of the terminal (1->2)-linked alpha-D-mannose residues in an oligo-mannose oligosaccharide.

Genes annotated directly (7):
- MAN1C1 (mannosidase, alpha, class 1C, member 1): enables, IEA; IBA
- EDEM1 (ER degradation enhancing alpha-mannosidase like protein 1): enables, IEA
- EDEM3 (ER degradation enhancing alpha-mannosidase like protein 3): enables, IEA
- EDEM2 (ER degradation enhancing alpha-mannosidase like protein 2): enables, IMP PMID:25092655; IEA
- MAN1A2 (mannosidase alpha class 1A member 2): enables, IEA; IBA
- MAN1A1 (mannosidase alpha class 1A member 1): enables, IEA; IBA
- MAN1B1 (mannosidase alpha class 1B member 1): enables, IMP PMID:25092655; IEA; IBA

Identifier: GO:0004571
Parent terms: is a mannosyl-oligosaccharide mannosidase activity
